Organism: Homo sapiens
Source: miEAA, miRPathDB GO Biological process mature

microRNAs (4):
hsa-miR-196b-5p, hsa-miR-205-5p, hsa-miR-451a, hsa-miR-4670-5p

microRNA set: cation transmembrane transport
